Compound: CHLORPROPAMIDE
Species: Homo sapiens
Database: Probes & Drugs

Targets (12):
- CYP3A4 (cytochrome P450 family 3 subfamily A member 4): biochemical pActivity 4.8
- KCNJ10 (potassium inwardly rectifying channel subfamily J member 10): blocker
- TSHR (thyroid stimulating hormone receptor): biochemical pActivity 5.65
- HTR2A (5-hydroxytryptamine receptor 2A): biochemical pActivity 5.24
- ADRA1A (adrenoceptor alpha 1A): biochemical pActivity 5.24
- ABCC8 (ATP binding cassette subfamily C member 8): inhibitor
- SLC22A6 (solute carrier family 22 member 6): cellular pActivity 4.4
- NPSR1 (neuropeptide S receptor 1): biochemical pActivity 5.3
- NFKB1 (nuclear factor kappa B subunit 1): biochemical pActivity 6.35
- THRB (thyroid hormone receptor beta): biochemical pActivity 5.7
- LMNA (lamin A/C): biochemical pActivity 8.3
- KCNJ11 (potassium inwardly rectifying channel subfamily J member 11): blocker; drug target
